Cell type: Neutrophils, Osteoclast
Species: Mus musculus
Database: singleCellBase
Papers: Stepwise cell fate decision pathways during osteoclastogenesis at single-cell resolution
Tissue: Osteoclast

Markers, PMID 33288951 (4):
- Camp (cathelicidin antimicrobial peptide)
- Ngp (neutrophilic granule protein)
- S100a8 (S100 calcium binding protein A8 (calgranulin A))
- S100a9 (S100 calcium binding protein A9 (calgranulin B))
